# carotid artery

Organism: Homo sapiens
Source: Harmonizome dataset TISSUES Text-mining Tissue Protein Expression Evidence Scores
Set type: tissue
Association: protein-tissue associations from automated text-mining of biomedical literature
Measurement: association by text-mining

A key artery located in the front of the neck that carries blood from the heart to the brain. Cholesterol plaques on the inner wall of the carotid artery can lead to stroke. (BRENDA Tissue and Enzyme Source Ontology, BTO_0000168)

Genes (850):
CRP, APOE, PLAT, CBS, NOS3, ACE, SDHD, INS, ALB, PITX1, APOB, F3, MMP9, PCNA, SDHC, SOD2, VCAM1, VWF, MMD, TH, SDHB, COG2, TAC1, ICAM1, APOA1,
MMP2, EDN1, CASP3, KNG1, GLB1, DNTT, SLC25A16, PDGFB, SERPINE1, FGF2, PLG, DECR1, CCL2, LPA, IL6, ITGA2B, TNF, KCNK9, AKT1, EDNRA, REN, PGLS, SELP, HIF1A, MTHFR,
CA1, HMOX2, CALCA, SELE, SERPINC1, PON1, MAP2, CAT, CD68, LDLR, MYH11, FN1, SMUG1, F2, NPY, TFPI, VEGFA, PGRMC1, THBD, BAX, HBA2, GPANK1, KCNMA1, PTH, IGF1,
PTCH1, HBA1, MAP9, TAGLN, NPPA, IGLL5, IL1B, NPR1, F7, TIMP1, CYBA, GUCY2C, GFAP, GPX1, TGFB1, TSPO, HMOX1, OLR1, NOTCH1, F8, CA4, HSPA4, GDNF, RBFOX3, GET4,
LEP, GPX5, GPX4, ENO2, MPO, SELENBP1, AGTR1, CETP, JUN, CALD1, PPARG, SPP1, NPPC, F9, BDNF, TIMP4, HSPD1, C1orf105, ACHE, EDA, TACR1, ADM, DLGAP4, FOS, MYOCD,
SHBG, GCG, S100B, AGT, DNAH8, P2RX2, POMC, LBR, TLR4, SERPIND1, MLX, PANX1, CMA1, PTGS2, NF1, PLAU, BCO1, AHSG, DRD2, PTGIR, NGF, SST, PPP1R12A, MYLK, MGAM,
CX3CR1, TMEM170A, KLF2, TIMP2, GP6, MBP, F5, GOLPH3, F2R, CDKN1B, NOX1, FBL, MME, CD34, TRPC7, VCAN, AIFM1, ATP1A1, MYL12A, CCND1, TNFRSF11B, MAPK3, TP53, ESR1, MMP12,
NOS2, PLA2G7, PDGFRB, CHGA, CYBB, AVP, FBLN5, MMP3, TRIM37, CTH, ANXA5, SYP, NPS, PROS1, AGER, KLK15, CREB1, CSN3, UBR5, PDE5A, HAND2, FBLL1, USF1, ELN, AIF1,
MAEA, HEY1, HOXA3, FABP3, FLT1, PTGS1, IL10, VIP, NGB, KCNC4, PDGFA, TBXA2R, NOX4, SEBOX, P2RX3, ESAM, DBH, FGF1, TBXAS1, BCL2L1, KLK8, CCR2, CHAT, DCX, PON2,
CALM1, OR13J1, NFE2L2, GJA4, RETN, KLF4, PRRC2A, ADCYAP1, F10, CD4, BCHE, ATIC, NES, SMTN, PIGZ, CALM3, CALM2, OR10R2, FTL, XRCC6, ADAMTS7, HEY2, NCOA1, CDK2, AMH,
HK2, PDYN, PF4, KLK1, CST3, EGR1, PGF, CADM1, MMP1, EPO, UTS2, NFKBIA, GAL, PARP1, SDHA, TRPC1, EIF2AK3, STON1-GTF2A1L, CD40LG, TF, CDKN1A, CAST, ACKR5, TIMP3, GNB3,
TGFBR2, FTH1, GJA1, ADORA1, STIM1, DCN, ECE1, FUT2, KCNK3, CXCL12, TNFRSF1A, SERPINF2, ACSF2, KDR, CA8, GSR, APOC3, WDR20, CD79A, GGN, MEOX2, ABCA1, BCL2, NLE1, FBN1,
HSPA1A, ACTA2, ELP1, MCCC1, PDE9A, SAA1, AKR1B1, ALPG, ALPL, KCNC1, ALPP, PLA2G1B, NOXA1, IL18, KCNK2, LEPR, ACTB, TMEM131, LPL, JAG1, ACTG1, TIPE2, CMC4, CD36, SAA4,
UST, CA2, LPXN, RTN4, POLB, NTSR1, SCO2, KLF5, KCNK4, PDE4A, SDHAF2, SSH3, SERPINH1, KCNJ16, SOD3, AOC2, HMGB1, APOH, PEG10, FGD1, NT5E, PTGIS, MAOB, PLD4, CX3CL1,
MIF, STAT3, MON1A, KCNK10, NCBP1, PIDD1, TXNL4B, SLC6A19, FGF23, AQP4, ADD1, KCNA5, CARD17P, HDC, IFI30, NT5C2, EPHX2, BGN, MAP3K5, SLC67A1, PXN, GRIN2B, PROM1, IL1R1, CYP11B2,
ARL6IP4, ACE2, HBEGF, PRB3, CHRNA4, ABR, FAM3A, SMAD3, NAT10, MTOR, SELPLG, HMGCR, TRAF6, CPN1, CADM3, ITGAM, ARHGEF12, SCARB1, CRYGD, LOX, PPIA, NTS, CASP9, TNFRSF1B, SLC12A3,
P2RY2, ODC1, SLC18A3, BLVRA, PXDNL, NDUFA9, CDK4, RRAD, HOXA1, LMOD1, TDG, NAMPT, PNMT, ARHGEF26, TES, CASP8, ZMYM4, NOTCH4, TNC, MDK, DNM1, SDHAF3, SERPINA12, SERPINA1, GCH1,
CCNG1, FAR1, RANGAP1, DUOX2, DUOX1, CBR4, ELANE, ITGAL, PRTN3, CSN1S1, AAK1, LACTB, CTHRC1, TIMM44, AAAS, GRP, NOTCH3, AMY2A, TRPM7, ESR2, ST20, HMCES, PTPN1, HRH2, FAR2,
STRN, ITGA4, PTGDS, ADRA1A, ALOX5AP, CDK2AP1, CCDC88A, SECISBP2, GSK3B, CCN2, MMP14, PRAP1, CAV1, MAPT, VASP, CYP20A1, THEM5, PTEN, ORAI3, DDAH1, SSH2, MMP8, TRPC4, SKP2, TRPV1,
UBE2K, TLR2, CYP4V2, CDH5, KCNU1, TRPV4, SLC16A8, DDX52, UBA52, HM13, CD59, ITGB3, TRPC6, PCLAF, KCNN4, ARPP21, USP11, C1QTNF3, TNNT2, SIRT1, LGALS3, MMP7, ORAI1, NADSYN1, FOSB,
TXNL1, TACR2, ACOT7, FGF21, MGP, ADRA1D, RRBP1, FUS, PPBP, VEGFB, HLA-C, IFT122, SLC1A3, TACR3, SLC18A2, LXN, CDKN2A, SLC7A4, PIK3C2A, JAK2, BOC, MYH9, CAVIN3, SRF, KCNA4,
NAA50, CDKN1C, EGFR, KL, GRK2, RAET1E, EDN3, LDLRAP1, LRP8, ALDH18A1, DPP6, SDC4, SLC16A3, CHAC1, NAA10, CFDP1, HK1, ADORA2A, ARHGAP32, IL31RA, CCR5, RAC3, IGFBP1, RAC1, RET,
FSCN3, NR2F6, CXCR2, ECE2, AKR1D1, JPH1, SNAI1, MXD1, CDKN2A-AS1, ALOX15B, AGBL1, OR4F29, XDH, FSD2, TANC1, OR2B2, AP3S2, ALOX15, KALRN, PEX10, TNFRSF14, CLTB, ITGB1, PAPPA, ETS1,
PYM1, PRKG1, ARL6IP5, CD163, MAN2C1, HTR1D, FOXO1, PTGES, ITLN1, NBL1, ARHGDIA, MIA3, ADGRL4, MARCHF6, FLNA, BMP2K, EDIL3, MBOAT7, ARMC10, ALOX12B, ASIC1, ADAMTS3, EFL1, ADGRV1, FTCD,
FOXO4, HTR1B, STAM2, FHL2, INA, TNFRSF12A, SCARB2, LYPLAL1, HAS1, LIPC, TMEM127, ALOXE3, GPS1, DACT3, KCNC3, CDKN2B, GUCY1A1, KCNJ8, ADAMTS4, DOCK7, EDAR, NMRK2, MED25, THBS2, SLC7A5,
EGLN3, NAV2, TIMM13, SLC17A6, MMP10, RECK, BRAP, HLA-DOB, EXTL3, S100A8, MON2, TPH1, MRS2, S100A9, USH2A, NUDT3, DSC3, PTP4A2, ACER3, ARTN, ISCU, KLF6, GRAP, ARRB2, MTAP,
RBP4, CYREN, LIG3, CLDN5, CCR4, ST14, RNF19B, CTNNBIP1, WAC, KLHL21, CXCR4, SERPINA9, PENK, EN2, ERG, DAND5, S100A10, TFPI2, SRRM1, DNAI1, HTR3A, CACNA2D4, NEFL, HTN3, PTPN9,
OAZ3, FAT4, ARRB1, PCSK5, EXOSC4, TFRC, PI3, FABP4, EFNA5, FMN2, IL33, PRELP, SMCP, ASCL1, TRPC5, HTR5A, ALOX5, GRIN3B, CARD8, MICA, PPT2, SOX13, NOS1, ADCY10, SERPINB6,
TDP1, CTSL, CD99, ARHGEF1, COL5A2, NAT1, POU2F3, CA6, CA12, CIB1, CXCL8, ICA1, DCT, CNGB3, EPHA4, CCL19, MIR145, RPIA, CLDN11, PTP4A1, PLPP3, F11R, KCNK18, NLRP1, ZBTB32,
TNFSF4, TFIP11, S1PR1, PLCH2, RPS19, MNX1, MAN1A1, OR6B2, SPAG1, SARS1, SPHK1, CHAD, XPR1, GPR4, ALLC, CA5A, FBXO17, NFKBIB, CTTN, MMP25, SPX, AURKC, B3GAT1, GAS6, KCNJ10,
ATF3, ARG1, HOXD4, TMEM51, BGLAP, ANGPTL6, TBX1, HFE, KCNA2, NPY5R, FSCN2, KCNQ5, SLC50A1, ARNT2, FUCA1, CXCL16, CCL21, DFFB, ADAMTS13, PRCC, PLIN2, PLCB2, MMP13, GALR3, CRYBB2,
KCNA1, CBLN1, MAPK8, PLCD1, PROCR, CFAP74, TRAF4, ADORA2B, DDC, HSD17B10, ASIC3, LINGO1, SCN2A, MPIG6B, EFNA3, NDUFS2, GJB1, LHX4, COL5A1, KCNAB1, FOSL1, LDB1, IL6R, FABP2, MID2,
RHOD, MERTK, ELSPBP1, LILRB1, OR10K1, ACOT13, TUBB, PAX1, GH1, HIF3A, FGG, UCK1, UCKL1, KLF10, TPRG1L, TRIM24, TNFSF15, FICD, CCL23, KCNJ13, GPI, ACADS, TNFRSF4, TRPM5, ZFP36,
GIT1, CTBP2, MSX2, EGLN2, SFTPA1, IL10RA, TRPC3, SIRT5, MYDGF, KCNA6, HINT1, CYGB, ARHGEF16, CHD7, NOTO, LTF, IGFBP3, PLXNB1, IRF8, ITM2B, UCK2, HMGB3, TIMM8B, CAND2, CCNB2
